Organism: Bos taurus
Source: Gene Ontology annotations
Aspect: biological process
Evidence codes: IEA electronic annotation

Genes annotated directly (1):
- CD84 (CD84 molecule): involved in, IEA

GO term: negative regulation of granulocyte macrophage colony-stimulating factor production
Any process that stops, prevents, or reduces the frequency, rate, or extent of granulocyte macrophage colony-stimulating factor production.
Identifier: GO:0032685
Synonyms: down regulation of granulocyte macrophage colony-stimulating factor production; down-regulation of granulocyte macrophage colony-stimulating factor production; downregulation of granulocyte macrophage colony-stimulating factor production; negative regulation of GM-CSF production; negative regulation of granulocyte macrophage colony stimulating factor production
Parent terms: is a negative regulation of cytokine production; is a regulation of granulocyte macrophage colony-stimulating factor production; is a negative regulation of protein metabolic process
Regulates: negatively regulates granulocyte macrophage colony-stimulating factor production
